tract of the postoptic commissure
Danio rerio, FishEnrichr library Phenotype GeneRIF Predicted zscore

Set type: genes predicted for the term from their co-expression with genes already linked to it

Genes (70):
pax7b, sst1.1, ntrk3a, appa, msi2b, anos1a, kif5aa, rtn4r, vat1, flot1a, col1a2, nr5a1a, synj1, gpr151, npas4a, ntrk2b, avpr1ab, clstn1, sox6, elovl4a, galr2b, per1b, agrn, l1camb, appb,
asic2, fez1, hsp70.3, camk2n2b, atp6ap2, nsmfb, kif1b, zic3, nr4a3, dpysl3, ctnnb1, celf2, gnb5b, adarb1a, tgfbi, opn4xb, zic1, stmn4, nrp2b, apc, lhx9, pcdh19, slit2, pth4, crmp1,
lurap1, hsp90aa1.2, sema6a, kcnip3b, cdk5r1b, per2, islr2, ldb2a, rxfp1, lgr4, hdac4, cacna1aa, sim1a, tcf7l2, fgf1a, mapk1, nsfa, camk1gb, atp6v1aa, mul2
